complement component C4b binding
Gallus gallus, Gene Ontology annotations

Binding to a C4b product of the classical complement cascade.

Identifier: GO:0001855
Parent terms: is a opsonin binding; is a complement binding
Aspect: molecular function
Evidence codes: IEA electronic annotation

Genes annotated directly (1):
- MASP2 (mannan binding lectin serine peptidase 2): enables, IEA
